Organism: Homo sapiens
Source: Enrichr library UK Biobank GWAS v1
Set type: genes mapped to variants associated with a trait
Resource: https://www.ukbiobank.ac.uk/tag/gwas/

Genes (15):
- ADH1B (alcohol dehydrogenase 1B (class I), beta polypeptide)
- BARHL2 (BarH like homeobox 2)
- CAMKV (CaM kinase like vesicle associated)
- CYP1A1 (cytochrome P450 family 1 subfamily A member 1)
- DNAJC16 (DnaJ heat shock protein family (Hsp40) member C16)
- DPP6 (dipeptidyl peptidase like 6)
- FTO (FTO alpha-ketoglutarate dependent dioxygenase)
- HMGB1 (high mobility group box 1)
- IQCJ-SCHIP1 (IQCJ-SCHIP1 readthrough)
- JMJD1C (jumonji domain containing 1C)
- NEGR1 (neuronal growth regulator 1)
- NFIX (nuclear factor I X)
- SMIM15 (small integral membrane protein 15)
- YTHDF3 (YTH N6-methyladenosine RNA binding protein F3)
- ZNF462 (zinc finger protein 462)

Gene list: Average weekly beer/cider intake 1588
